Whipple disease
Homo sapiens, Rat Genome Database disease ontology annotations

A chronic systemic infection by a gram-positive bacterium, Tropheryma whippelii, mainly affecting the SMALL INTESTINE but also the JOINTS; CARDIOVASCULAR SYSTEM; and the CENTRAL NERVOUS SYSTEM. The disease is characterized by fat deposits in the INTESTINAL MUCOSA and LYMPH NODES, malabsorption, DIARRHEA with fatty stools, MALNUTRITION, and ARTHRITIS.

Identifier: DOID:8476
Synonyms: intestinal lipodystrophy; Intestinal Lipophagic Granulomatosis; secondary non-tropical sprue; Whipple's disease
Parent terms: is a intestinal disease; is a actinomycosis; is a Malabsorption Syndromes
Evidence codes: IEP expression pattern

Genes annotated directly (1):
- CD163 (CD163 molecule): IEP PMID:19664628
